Organism: Homo sapiens
Source: miEAA, miRTarBase mature

microRNAs (62):
hsa-miR-1207-5p hsa-miR-1301-3p hsa-miR-1321 hsa-miR-1470 hsa-miR-149-3p hsa-miR-1914-3p hsa-miR-193b-3p hsa-miR-2053 hsa-miR-2110 hsa-miR-3125 hsa-miR-3128 hsa-miR-3179 hsa-miR-3202 hsa-miR-324-5p hsa-miR-34a-5p hsa-miR-3914 hsa-miR-3916 hsa-miR-3928-3p hsa-miR-4270 hsa-miR-4271 hsa-miR-4441 hsa-miR-4450 hsa-miR-4476 hsa-miR-4668-5p hsa-miR-4720-5p
hsa-miR-4725-3p hsa-miR-4728-5p hsa-miR-4736 hsa-miR-4739 hsa-miR-4751 hsa-miR-4756-5p hsa-miR-4763-3p hsa-miR-4772-3p hsa-miR-4799-3p hsa-miR-484 hsa-miR-486-3p hsa-miR-491-5p hsa-miR-5194 hsa-miR-5588-5p hsa-miR-596 hsa-miR-6124 hsa-miR-6716-5p hsa-miR-6731-5p hsa-miR-6738-5p hsa-miR-6753-5p hsa-miR-6754-5p hsa-miR-6760-5p hsa-miR-6780b-5p hsa-miR-6783-5p hsa-miR-6785-5p
hsa-miR-6805-5p hsa-miR-6857-5p hsa-miR-6859-5p hsa-miR-6868-5p hsa-miR-6876-5p hsa-miR-6883-5p hsa-miR-6887-3p hsa-miR-7150 hsa-miR-8085 hsa-miR-873-5p hsa-miR-877-3p hsa-miR-92a-2-5p

microRNA set: CFL1
